microRNA set: MPP7-DLG1-LIN7 complex
Species: Homo sapiens
Database: miEAA, miRPathDB GO Cellular component mature

microRNAs (1):
- hsa-miR-21-5p
